congenital myopathy 8
Xenopus laevis, Alliance of Genome Resources disease annotations

A congenital myopathy that is characterized by hypotonia and delayed motor development apparent from infancy or childhood, resulting in difficulties walking or loss of ambulation within the first few decades and that has material basis in heterozygous mutation in the ACTN2 gene on chromosome 1q43. Heterozygous mutation in the ACTN2 gene can also cause distal myopathy-6 (MPD6), which shows later onset and is less severe.

Identifier: DOID:0081342
Synonyms: CMYO8; CMYP8; Congenital Myopathy with Structured Cores and Z-Line Abnormalities; MSCD; MULTIPLE STRUCTURED CORE DISEASE; MYOCOZ
Parent terms: is a autosomal dominant disease; is a congenital myopathy
Evidence codes: IEA electronic annotation

Associated genes (2):
- actn2.L (actinin alpha 2 L homeolog): implicated via orthology, IEA based on ACTN2 (Hsa)
- actn2.S (actinin alpha 2 S homeolog): implicated via orthology, IEA based on ACTN2 (Hsa)
